Chagas disease
Saccharomyces cerevisiae S288C, Alliance of Genome Resources disease annotations

A trypanosomiasis that is a tropical parasitic disease caused by the flagellate protozoan Trypanosoma cruzi, which is transmitted to humans and other mammals by an insect vector, the blood-sucking assassin bugs of the subfamily Triatominae (family Reduviidae), most commonly species belonging to the Triatoma, Rhodnius, and Panstrongylus genera. The symptoms include fever, fatigue, body aches, headache, rash, loss of appetite, diarrhea, vomiting, swelling of the eyelids and myocarditis.

Identifier: DOID:12140
Synonyms: American trypanosomiasis; Chagas' disease with digestive system involvement; Chagas' disease with nervous system involvement; Chagas' disease with other organ involvement; South American trypanosomiasis
Parent terms: is a trypanosomiasis
Evidence codes: IEA electronic annotation

Associated genes (2):
- SSE1 (adenyl-nucleotide exchange factor SSE1): implicated via orthology, IEA based on HSPA4 (Hsa)
- SSE2 (adenyl-nucleotide exchange factor SSE2): implicated via orthology, IEA based on HSPA4 (Hsa)
